ARSG
Homo sapiens, Enrichr library BioPlex 2017

Set type: proteins that physically interact with the named protein or belong to its complex
Resource: http://bioplex.hms.harvard.edu/

Genes (20):
BACE2, CANX, CGRRF1, DPH1, EIF2AK3, FBXO21, GSK3A, IDE, LYZL2, MESD, MIA2, PTPRK, QRSL1, SPCS1, SUMF1, TMEM214, TOR3A, TUBA4A, TUBB8, YDJC
